Influenza A virus (A/South Canterbury/35/2000(H1N1)): curated Gene Ontology annotations
Source: UniProt-GOA
Evidence codes: ISS sequence or structural similarity

symbiont-mediated suppression of host cytoplasmic pattern recognition receptor signaling pathway via inhibition of MAVS activity (biological process, GO:0039545)
- PB1 (Protein PB1-F2): involved in, ISS

host cell cytoplasm (cellular component, GO:0030430)
- PA (Protein PA-X): located in, ISS

host cell nucleus (cellular component, GO:0042025)
- PA: located in, ISS
